Organism: Homo sapiens
Source: Harmonizome dataset GO Biological Process Annotations
Set type: biological process
Association: gene-biological process associations from curated gene annotations
Measurement: association by literature curation

Genes (11):
- CDK13 (cyclin dependent kinase 13)
- CELF4 (CUGBP Elav-like family member 4)
- HNRNPA1L2 (heterogeneous nuclear ribonucleoprotein A1 like 2)
- HNRNPM (heterogeneous nuclear ribonucleoprotein M)
- MBNL1 (muscleblind like splicing regulator 1)
- PQBP1 (polyglutamine binding protein 1)
- RBM17 (RNA binding motif protein 17)
- RSRC1 (arginine and serine rich coiled-coil 1)
- SFPQ (splicing factor proline and glutamine rich)
- SLU7 (spliceosome associated SLU7)
- SRSF6 (serine and arginine rich splicing factor 6)

Gene list: alternative mrna splicing, via spliceosome
The process of generating multiple mRNA molecules from a given set of exons by differential use of exons from the primary transcript(s) to form multiple mature mRNAs that vary in their exon composition. (Gene Ontology, GO_0000380)
Link: http://amigo.geneontology.org/amigo/term/GO:0000380
